# Narcolepsy 1

Organism: Rattus norvegicus
Source: Rat Genome Database disease ontology annotations
Evidence codes: ISO sequence orthology

Genes annotated directly (2):
- Eif3g (eukaryotic translation initiation factor 3, subunit G): ISO from ClinVar PMID:25669430
- Hcrt (hypocretin neuropeptide precursor): ISO from CTD; ISO from ClinVar; ISO from OMIM

Identifier: DOID:9002925
Synonyms: Narcoleptic Syndrome 1; NRCLP1; Type 1 narcolepsy
Parent terms: is a narcolepsy
